BI-1935
Homo sapiens, Probes & Drugs

Targets (5):
- SIGMAR1 (sigma receptor chaperone 1): biochemical pActivity 5.2
- SLC6A3 (solute carrier family 6 member 3): biochemical pActivity 5.35
- TBXAS1 (thromboxane A synthase 1): biochemical pActivity 6.88
- EPHX2 (epoxide hydrolase 2): inhibitor; biochemical pActivity 8.15; cellular pActivity 9.0
- ALOX5 (arachidonate 5-lipoxygenase): biochemical pActivity 5.23
